# muscle cell of A1-7 ventral longitudinal muscle 1

Organism: Drosophila melanogaster
Source: Alliance of Genome Resources curated wild-type expression

Any muscle cell (FBbt:00005074) that is part of some A1-7 ventral longitudinal muscle 1 (FBbt:00058430).

Genes expressed here (10):
- side-VI (sidestep VI): (embryonic stage 16, RNA in situ) PMID:28829740
- NT1 (Neurotrophin 1): (embryonic stage, RNA in situ) PMID:19018662
- Ip6k (Inositol hexakisphosphate kinase): (third instar larval stage, in situ reporter)
- ago (archipelago): (third instar larval stage, immunohistochemistry) PMID:23459416
- Tl (Toll): (embryonic stage 16, in situ reporter) PMID:20504957
- ko (knockout): (embryonic stage 15, RNA in situ) PMID:9311990; (embryonic stage 14, RNA in situ) PMID:9311990; 2 more
- caps (capricious): (embryonic stage 16, immunohistochemistry) PMID:10623905; (embryonic stage, RNA in situ) PMID:9641918; 2 more
- CaMKII (Calcium/calmodulin-dependent protein kinase II): (embryonic stage 17, immunohistochemistry) PMID:12617966; (embryonic stage 17(iv), immunohistochemistry) PMID:12617966
- spz5 (spatzle 5): (embryonic stage, RNA in situ) PMID:19018662
- tey (teyrha-meyrha): (third instar larval stage, in situ reporter) PMID:25961792; (embryonic stage 16, RNA in situ) PMID:20504957; 1 more

Further genes annotated to more specific terms (2):
mtSSB, nau

Identifier: FBbt:00000602
Synonyms: A1-7 pl1 cell; A1-7 VL1 cell; muscle cell of A1-7 pleural longitudinal 1
Parent terms: is a A1-7 ventral longitudinal muscle cell; is a muscle cell of ventral longitudinal muscle 1; part of A1-7 ventral longitudinal muscle 1
Child terms with annotated genes: muscle cell of abdominal 1 ventral longitudinal muscle 1 (1); muscle cell of abdominal 2 ventral longitudinal muscle 1 (1); muscle cell of abdominal 7 ventral longitudinal muscle 1 (1)
